Gene set: PMC3607103 F3
Species: Homo sapiens
Database: Enrichr library PFOCR Pathways 2023
Study: PMC3607103
Set type: genes read from a pathway figure of a published paper
Resource: https://pfocr.wikipathways.org/

Genes (9):
AIM2, BCR, DDX41, IRF5, IRF7, MAVS, MYD88, TLR7, TLR9
